idiopathic interstitial pneumonia
Mus musculus, Alliance of Genome Resources disease annotations

A pneumonia located in the lung parenchyma of unknown cause.

Identifier: DOID:2797
Synonyms: diffuse idiopathic pulmonary fibrosis; idiopathic fibrosing alveolitis; idiopathic interstitial pneumonias
Parent terms: is a interstitial lung disease; is a pneumonia
Child terms with annotated genes: cryptogenic organizing pneumonia (2); desquamative interstitial pneumonia (1)
Evidence codes: IEA electronic annotation

Associated genes (7):
- Ctss (cathepsin S): marker via orthology, IEA based on CTSS (Hsa)
- Il6 (interleukin 6): marker via orthology, IEA based on Il6 (Rno)
- Cxcl5 (C-X-C motif chemokine ligand 5): marker via orthology, IEA based on CXCL5 (Hsa)
- Mtor (mechanistic target of rapamycin kinase): implicated via orthology, IEA based on MTOR (Hsa)
- Keap1 (kelch-like ECH-associated protein 1): marker via orthology, IEA based on KEAP1 (Hsa)
- Icam1 (intercellular adhesion molecule 1): marker via orthology, IEA based on ICAM1 (Hsa)
- Scgb1a1 (secretoglobin, family 1A, member 1): marker via orthology, IEA based on SCGB1A1 (Hsa)

Further genes annotated to more specific terms (3):
Tnfrsf1b, Tnfrsf1a, Sftpc
